Crocidura attenuata: curated Gene Ontology annotations
Source: UniProt-GOA
Evidence codes: ISS sequence or structural similarity

mitochondrial inner membrane (cellular component, GO:0005743)
- MT-CYB (Cytochrome b): located in, ISS
